# histone H2AXY142 kinase activity

Organism: Gallus gallus
Source: Gene Ontology annotations
Aspect: molecular function
Evidence codes: IEA electronic annotation

Catalysis of the reaction: histone H2AX-tyrosine (position 142) + ATP = (histone H2AX-phosphotyrosine (position 142) + ADP. This reaction is the addition of a phosphate group to the serine residue at position 142 of histone variant H2AX.

Genes annotated directly (1):
- BAZ1B (bromodomain adjacent to zinc finger domain 1B): enables, IEA

Identifier: GO:0140801
Synonyms: gamma-H2AX-S142 kinase activity; histone H2AX-Y142 kinase activity; histone kinase activity (H2AX-Y142 specific)
Parent terms: is a protein tyrosine kinase activity; is a histone H2AX kinase activity
